positive regulation of non-canonical Wnt signaling pathway
Canis lupus familiaris, Gene Ontology annotations

Any process that activates or increases the frequency, rate or extent of non-canonical Wnt-activated signaling pathway.

Identifier: GO:2000052
Synonyms: positive regulation of beta-catenin-independent Wnt receptor signaling pathway; positive regulation of non-canonical Wnt receptor signaling pathway; positive regulation of non-canonical Wnt receptor signalling pathway; positive regulation of non-canonical Wnt-activated signaling pathway
Parent terms: is a positive regulation of Wnt signaling pathway; is a regulation of non-canonical Wnt signaling pathway
Regulates: positively regulates non-canonical Wnt signaling pathway
Child terms with annotated genes: positive regulation of Wnt signaling pathway, planar cell polarity pathway (1)
Aspect: biological process
Evidence codes: IEA electronic annotation

Genes annotated directly (3):
- RSPO3 (R-spondin 3): involved in, IEA
- SFRP1 (secreted frizzled related protein 1): involved in, IEA
- WNT5A (Wnt family member 5A): involved in, IEA

Further genes annotated to more specific terms (1):
PLEKHA4
